microRNA set: LA16c-390E6.5
Species: Homo sapiens
Database: miEAA, NPInter mature

microRNAs (3):
hsa-miR-328-3p hsa-miR-33a-3p hsa-miR-33b-3p
